# Constitutive PI3K/AKT Signaling in Cancer

Organism: Homo sapiens
Source: Harmonizome dataset Reactome Pathways 2014
Set type: pathway

Genes (86):
- FOXO3 (forkhead box O3)
- PDGFA (platelet derived growth factor subunit A)
- AKT1 (AKT serine/threonine kinase 1)
- FGF5 (fibroblast growth factor 5)
- CASP9 (caspase 9)
- FGFR1 (fibroblast growth factor receptor 1)
- FGF2 (fibroblast growth factor 2)
- GAB1 (GRB2 associated binding protein 1)
- FGF16 (fibroblast growth factor 16)
- EGF (epidermal growth factor)
- PDGFRA (platelet derived growth factor receptor alpha)
- FOXO4 (forkhead box O4)
- NRG1 (neuregulin 1)
- TRAT1 (T cell receptor associated transmembrane adaptor 1)
- NRG4 (neuregulin 4)
- PDGFRB (platelet derived growth factor receptor beta)
- CDKN1B (cyclin dependent kinase inhibitor 1B)
- FYN (FYN proto-oncogene, Src family tyrosine kinase)
- FGF23 (fibroblast growth factor 23)
- CREB1 (cAMP responsive element binding protein 1)
- CD86 (CD86 molecule)
- FGFR2 (fibroblast growth factor receptor 2)
- IRS1 (insulin receptor substrate 1)
- BAD (BCL2 associated agonist of cell death)
- FGF8 (fibroblast growth factor 8)
- NRG2 (neuregulin 2)
- TSC2 (TSC complex subunit 2)
- FGF3 (fibroblast growth factor 3)
- CD80 (CD80 molecule)
- PIK3CD (phosphatidylinositol-4,5-bisphosphate 3-kinase catalytic subunit delta)
- KITLG (KIT ligand)
- LCK (LCK proto-oncogene, Src family tyrosine kinase)
- CD19 (CD19 molecule)
- PIK3R3 (phosphoinositide-3-kinase regulatory subunit 3)
- AKT2 (AKT serine/threonine kinase 2)
- BTC (betacellulin)
- FGF19 (fibroblast growth factor 19)
- PDPK1 (3-phosphoinositide dependent protein kinase 1)
- EREG (epiregulin)
- VAV1 (vav guanine nucleotide exchange factor 1)
- FGF20 (fibroblast growth factor 20)
- FGF17 (fibroblast growth factor 17)
- FGFR4 (fibroblast growth factor receptor 4)
- PIK3CA (phosphatidylinositol-4,5-bisphosphate 3-kinase catalytic subunit alpha)
- RPS6KB2 (ribosomal protein S6 kinase B2)
- FGF4 (fibroblast growth factor 4)
- PIK3R1 (phosphoinositide-3-kinase regulatory subunit 1)
- FGF7 (fibroblast growth factor 7)
- HBEGF (heparin binding EGF like growth factor)
- IRS2 (insulin receptor substrate 2)
- ERBB3 (erb-b2 receptor tyrosine kinase 3)
- KIT (KIT proto-oncogene, receptor tyrosine kinase)
- NR4A1 (nuclear receptor subfamily 4 group A member 1)
- GRB2 (growth factor receptor bound protein 2)
- AKT1S1 (AKT1 substrate 1)
- AKT3 (AKT serine/threonine kinase 3)
- PIK3R2 (phosphoinositide-3-kinase regulatory subunit 2)
- MDM2 (MDM2 proto-oncogene)
- FGFR3 (fibroblast growth factor receptor 3)
- CHUK (component of inhibitor of nuclear factor kappa B kinase complex)
- PDGFB (platelet derived growth factor subunit B)
- PIK3CB (phosphatidylinositol-4,5-bisphosphate 3-kinase catalytic subunit beta)
- FGF18 (fibroblast growth factor 18)
- PTPN11 (protein tyrosine phosphatase non-receptor type 11)
- FGF1 (fibroblast growth factor 1)
- PTEN (phosphatase and tensin homolog)
- FOXO1 (forkhead box O1)
- CDKN1A (cyclin dependent kinase inhibitor 1A)
- ERBB4 (erb-b2 receptor tyrosine kinase 4)
- GSK3A (glycogen synthase kinase 3 alpha)
- CD28 (CD28 molecule)
- GSK3B (glycogen synthase kinase 3 beta)
- MTOR (mechanistic target of rapamycin kinase)
- FGF9 (fibroblast growth factor 9)
- EGFR (epidermal growth factor receptor)
- MAPKAP1 (MAPK associated protein 1)
- FGF22 (fibroblast growth factor 22)
- ERBB2 (erb-b2 receptor tyrosine kinase 2)
- NRG3 (neuregulin 3)
- KLB (klotho beta)
- MLST8 (MTOR associated protein MLST8)
- RICTOR (RPTOR independent companion of MTOR complex 2)
- KL (klotho)
- FGF6 (fibroblast growth factor 6)
- FRS2 (fibroblast growth factor receptor substrate 2)
- FGF10 (fibroblast growth factor 10)
